# ZNF396 (zinc finger protein 396)

Organism: Homo sapiens
Source: ChEA3 tissue library, ovary
Content: genes co-expressed with the factor in samples of this tissue

Co-expressed genes (300):
HSPA8P16, KCNJ6, RASA4CP, OR2A9P, HNRNPA1P23, OR2A20P, ARHGAP15, PARP15, MISFA, RPL3P8, ASB4, RP11-497J7.4, OPRD1, NPM1P21, RELCH, RP11-484L7.2, RP11-1016B18.1, HTN1, SLC38A6, BTBD7P1, WDR97, SLC16A10, RP11-15G8.1, BORCS8, AC073065.3,
ZNF470, DIS3L, SAG, NPM1P12, RP11-346I3.2, BRCC3P1, UBTFL8, SHISA9, RPA4, LRRC37A7P, PABIR3, ZNF766, RP11-74M13.4, SUMO2P4, FAAP24, HNRNPA1P40, PCDHA4, INCA1, RP11-832N8.1, AP5S1, CTC-512J14.5, NPM1P51, FABP7, POLR2D, FBXO22,
TBC1D8B, RPS3AP25, KRT8P35, BCORP1, SRRM4, NF1P12, SPP2, ZNF90, RP11-483K5.2, CCDC90B, RP11-33B1.1, GNG7, RP4-701O16.5, CELF6, MTRFR, RP11-1003J3.1, RPL3L, AC108479.2, RCBTB2P1, RP11-123C21.2, TRIM69, AC005307.3, AC005040.3, IGHV1OR16-2, SLC12A9,
AKR1B1P7, TERF2, BAZ2B, CNPY1, PRAMEF18, BRD7P5, MORC4, RP11-449H3.3, FAM241A, SEPTIN12, CCDC13, ZNF66, SLC44A3, SUMO2P1, OR6K1P, NDUFB4P2, RP11-286N22.8, RP11-153I24.5, OR7E35P, RP11-297K7.1, PARP4P2, RP11-52B19.1, RP11-465I4.3, AC107983.4, NIPSNAP3B,
TPM3P1, SRRM5, RPS3AP15, TCERG1L, CICP9, OLA1P1, DCAF13P3, CCDC169, RP11-212P7.1, AC015849.14, UGT1A11P, RP11-345E19.2, RP11-557F20.2, RP11-73B8.2, RP11-382H24.2, GOLGA2P5, NME7, CCDC30, PNLDC1, RP11-2I17.1, OR4A7P, CTD-2299E8.1, RP1-313L4.4, CHRM5, FKBP7,
FUNDC2P2, MAGEB10, CHCHD3P1, IPO7P1, RP11-504E21.1, AC079834.1, RP11-432M8.12, DBT, TMEM45A, CTD-2593A12.3, ACTG1P23, CHRM1, CTD-2315A10.2, BRD9P1, KCNB1, AC012513.4, RP11-560B16.5, OLA1P2, ADAM20P3, ADAM32, NDUFB4P12, THAP12P4, RPS17P5, HMGB3P11, CCT6P2,
MAPRE1P1, RP11-323K10.1, SSR1P2, EI24P3, AC074141.3, RP11-758H6.1, IGKV2D-24, NHLH1, HMGB1P17, IGHV3-75, RP11-484L7.1, RP6-127F18.2, MLECP1, AL590763.5, RPSAP68, PNMA5, RP11-391J13.1, PSG2, RPL29P22, RP11-485B17.10, RP11-383G6.4, CCKAR, OR4A43P, RP11-400G3.3, H3P38,
GALP, RP11-210K20.6, DBIL5P2, RP11-629F19.1, RP11-57C19.6, LGALS12, OR7E26P, RP11-487I5.4, AP001425.14, IGKV1D-42, NECAP1P2, PGBD4P2, OR4D5, DDX11L8, RP11-624D20.1, RP11-216N21.1, OR56A7P, RP11-204K16.1, MTATP6P4, GARIN6, MBL3P, ATXN3, TRAPPC3L, HNRNPKP1, DHRS7C,
RP11-25J3.2, ASS1P5, RP11-20O24.4, HNRNPA1P54, OR7A3P, MTHFD2P7, NEDD4, SAP18P3, AC241377.1, RP11-430G17.1, CTA-331F8.1, RP1-13D10.2, CH507-42P11.1, RP11-536C10.3, ZNF566, RP11-420O16.2, SLC30A2, TCEAL5, OR3A3, RP11-187E13.3, MIPOL1, AC004019.10, MAGEE2, XXBAC-B33L19.15, MIPEPP1,
MTATP6P2, FRMD1, HTR5BP, ZNF273, RP11-421N8.1, AC009302.2, RP11-216N21.2, RP11-1167A19.6, KPNA5, MEX3B, RPS4XP9, RP11-440D17.2, RP11-321E2.6, NANOG, MTHFD1P1, HNRNPLP1, CELF4, AC090498.1, CTC-490E21.13, RP11-302B13.1, RP11-434C1.6, ORC4, OR7M1P, RP11-334L9.1, NPM1P31,
AC007237.2, RPSAP61, API5P1, NACAP8, RP11-777B9.1, FAM86LP, SVIL2P, ZNF397, PROX1, ZNF563, SRD5A1, TRIM22, RPS26P8, HMGB3P22, RP11-608O8.2, RP11-794C22.2, RP11-546B8.3, CSAG2, SLC35E3, PEBP4, LSMEM1, RPS26P6, MTCO3P16, TAS2R13, RP11-350G24.2,
CA5A, AC004076.9, RP11-381O7.3, HNRNPA1P28, MYL6P4, ETF1P2, CFAP65, OR4A14P, RP11-231P20.6, FTH1P7, SKOR2, CYB5R4, ZNF101, TNFSF13B, ZNF285, NOX5, RP11-737O24.3, LY9, RP11-77H9.1, ACTG1P4, RP11-147B8.4, NPM1P9, RIPPLY3, RP11-314N2.2, CALM2P2
